Gene list: negative regulation of hh target transcription factor activity
Species: Danio rerio
Database: FishEnrichr library Phenotype GeneRIF Predicted zscore
Set type: genes predicted for the term from their co-expression with genes already linked to it

Genes (95):
- sp9 (sp9 transcription factor)
- fgfr1a (fibroblast growth factor receptor 1a)
- col2a1a (collagen, type II, alpha 1a)
- her12 (hairy-related 12)
- cep131 (centrosomal protein 131)
- her8a (hairy-related 8a)
- ewsr1a (EWS RNA binding protein 1a)
- ihhb (Indian hedgehog signaling molecule b)
- meox1 (mesenchyme homeobox 1)
- cyp26c1 (cytochrome P450 family 26 subfamily C member 1)
- nkx2.7 (NK2 transcription factor related 7)
- hey1 (hes related family bHLH transcription factor with YRPW motif 1)
- wnt16 (wingless-type MMTV integration site family, member 16)
- nog1 (noggin 1)
- meis3 (myeloid ecotropic viral integration site 3)
- abcc6a (ATP binding cassette subfamily C member 6a)
- sox2 (SRY-box transcription factor 2)
- mdka (midkine a)
- tnnt2c (troponin T2c, cardiac)
- gli2b (GLI family zinc finger 2b)
- gli2a (GLI family zinc finger 2a)
- igf2bp1 (insulin like growth factor 2 mRNA binding protein 1)
- col4a6 (collagen, type IV, alpha 6)
- prtgb (protogenin homolog b (Gallus gallus))
- fbn3 (fibrillin 3)
- rasl11b (RAS-like, family 11, member B)
- wnt3a (wingless-type MMTV integration site family, member 3A)
- arxa (aristaless related homeobox a)
- pou3f2b (POU class 3 homeobox 2b)
- lfng (LFNG O-fucosylpeptide 3-beta-N-acetylglucosaminyltransferase)
- nkx6-1 (NK6 homeobox 1)
- gnrh2 (gonadotropin releasing hormone 2)
- cemip2 (cell migration inducing hyaluronidase 2)
- frem3 (Fras1 related extracellular matrix 3)
- prdm12b (PR domain containing 12b)
- fgfr2 (fibroblast growth factor receptor 2)
- dla (deltaA)
- hoxb1a (homeobox B1a)
- sox11a (SRY-box transcription factor 11a)
- hoxd4a (homeobox D4a)
- nr2f1a (nuclear receptor subfamily 2, group F, member 1a)
- e2f7 (E2F transcription factor 7)
- nkx6-2 (NK6 homeobox 2)
- egf (epidermal growth factor)
- cxcl12b (C-X-C motif chemokine ligand 12b)
- notch3 (notch receptor 3)
- neurog1 (neurogenin 1)
- sec31a (SEC31 homolog A, COPII coat complex component)
- fgfr3 (fibroblast growth factor receptor 3)
- nr2e1 (nuclear receptor subfamily 2, group E, member 1)
- fzd8a (frizzled class receptor 8a)
- mgp (matrix Gla protein)
- qkia (QKI, KH domain containing, RNA binding a)
- smo (smoothened, frizzled class receptor)
- ptch2 (patched 2)
- mespbb (mesoderm posterior bb)
- dag1 (dystroglycan 1)
- lamb1a (laminin subunit beta 1a)
- cdh2 (cadherin 2, type 1, N-cadherin (neuronal))
- shhb (sonic hedgehog signaling molecule b)
- cdkn1ca (cyclin dependent kinase inhibitor 1Ca)
- myf5 (myogenic factor 5)
- dld (deltaD)
- fras1 (Fraser extracellular matrix complex subunit 1)
- vangl2 (VANGL planar cell polarity protein 2)
- sulf1 (sulfatase 1)
- col9a1b (collagen, type IX, alpha 1b)
- boc (BOC cell adhesion associated, oncogene regulated)
- yap1 (Yes1 associated transcriptional regulator)
- gbx2 (gastrulation brain homeobox 2)
- her2 (hairy-related 2)
- ntn1b (netrin 1b)
- zbtb16a (zinc finger and BTB domain containing 16a)
- nrarpa (NOTCH regulated ankyrin repeat protein a)
- alcamb (activated leukocyte cell adhesion molecule b)
- epha4a (eph receptor A4a)
- ccn2a (cellular communication network factor 2a)
- dbx1b (developing brain homeobox 1b)
- plod1a (procollagen-lysine, 2-oxoglutarate 5-dioxygenase 1a)
- frem1b (Fras1 related extracellular matrix 1b)
- col18a1a (collagen type XVIII alpha 1 chain a)
- fezf2 (FEZ family zinc finger 2)
- pax3b (paired box 3b)
- lama1 (laminin subunit alpha 1)
- olig4 (oligodendrocyte transcription factor 4)
- serpinh1b (serpin peptidase inhibitor, clade H (heat shock protein 47), member 1b)
- ptmab (prothymosin alpha b)
- cldn5a (claudin 5a)
- entpd5a (ectonucleoside triphosphate diphosphohydrolase 5a)
- pitx3 (paired-like homeodomain 3)
- ajuba (ajuba LIM protein)
- ascl1b (achaete-scute family bHLH transcription factor 1b)
- fzd7a (frizzled class receptor 7a)
- ascl1a (achaete-scute family bHLH transcription factor 1a)
- greb1 (growth regulating estrogen receptor binding 1)
